Organism: Homo sapiens
Source: ChEA3 tissue library, skin
Content: genes co-expressed with the factor in samples of this tissue

Co-expressed genes (300):
RP11-447H19.2, MRPS10P2, RP11-344G13.2, CBX1P3, RP11-488L18.6, RP11-115A15.4, LAMP5, CDK2AP2P1, RP11-54I5.1, FTH1P22, ZKSCAN8P1, OR7E21P, TMEM37, GAPDHP47, RP11-364M6.1, RPL31P52, NECAB2, ABCA4, CHDH, HNRNPCP7, EXTL2P1, RPL7AP64, ZNF815P, FDPSP3, ZNF334,
PRR13P2, RP11-552J9.9, RPS9P1, XXBAC-BPG248L24.12, RPL26P35, RPL26P30, NBPF7P, SUB1P2, COX6CP6, RP11-630D6.1, AFG3L2P1, AC007383.6, RPSAP55, TMEM39A, PEBP1P3, RP11-342M1.6, RPL32P9, AC090453.1, F12, DIRAS3, RPL35AP19, AGAP9, TBKBP1, ZNF627, RP11-2G17.1,
TMEM14DP, ZNF214, RP13-93L13.2, CTC-451P13.1, POU6F1, RPLP1P6, TOMM40L, FAM86JP, SHROOM2P1, CYCSP51, DUSP8P5, RPL7L1P12, ZNF461, COX6CP16, CHORDC2P, RP11-182N22.7, RP11-206L10.8, FNDC10, RP11-404O13.4, LILRA4, IGLL3P, ACTG1P18, ADGRE1, RP1-168P16.3, AL161905.1,
RPL23AP24, ASS1P7, RP11-624D20.1, DADB-127H9.10, RPS2P6, EI24P2, SETP17, EXTL2, RP11-613M10.8, RPS5P7, RP11-86K22.1, PNMA8B, HNRNPA1P30, NPW, U47924.6, RPS27P27, NFE2, PPIAP33, ARPC3P2, RP11-539G18.1, RP11-536C10.1, RP11-438L7.3, RP11-478H16.1, AC013404.1, RASL12,
SCMH1, IGLL1, ASS1P9, HNRNPA1P19, NUS1P1, ASS1P4, WDR35, RP11-446P9.1, RP11-25H11.1, THG1L, SPATA24, RP11-91A18.1, PSMD4P1, PDCD5P2, VTI1BP1, BDH2P1, RP11-96O20.4, CASP1, SPATA9, UBE2NP1, RPS4XP4, RP11-824M15.3, SRRD, RHBDD1, OR7E126P,
CTD-2192J16.20, RP11-477G18.2, CTB-50L17.2, KB-67B5.12, RP11-120B7.1, DDX50P2, DAMA-236L13.20, RPL6P30, RPL5P33, C10orf105, GS1-542M4.3, SLC66A1, SEPTIN14P19, UBA7, PPIAL4D, RPL12P27, BRMS1L, RP5-837I24.5, RP11-296E7.1, EARS2, ADPRHL1, RP11-11C20.1, RP11-227D13.2, ENPP7P14, APBB3,
GMPPA, ZNF804A, TAF9B, KLHL42, CTD-2651B20.2, CD79B, NR1H3, VIM2P, CLEC4A, RP1-22N22.1, FAM32A, ASS1P5, RPS15AP5, AP000347.4, MEIOB, HNRNPA1P56, RPS4XP19, RP11-641C17.1, EOLA1, RP11-356O24.1, ZNF18, MTHFD2, LBHD1, VPS52, LMAN2,
ALG5, PKMP5, HNRNPCP9, ELOCP19, ASB16, HNRNPCP3, RPSAP24, RP11-30K9.1, LDAH, RP11-152F13.10, RP11-317N8.4, ATIC, AP002884.2, CHCHD2P8, HMGN2P24, USP6NL, RP11-226L15.1, RPL26P37, GLOD4, MCEE, BPGM, AC083899.3, SFTA3, FAM197Y7, RP4-738P11.3,
GDF7, UBBP3, H3P12, CABP7, PSMC1P4, CLIC4P2, SAMD14, ALG1L12P, PPARGC1B, IFT80, RPS5P3, AC097523.3, RP11-734E19.1, RPL31P33, RPS3P7, PIERCE1, ENDOV, SERBP1P6, GNB3, RPL14P5, ZNF615, WDR37, BCLAF1P2, CTB-187L3.1, ALG1L1P,
KISS1, EIF2S3B, PSG9, CTD-2062A1.2, RPS2P55, AC016716.1, PLOD3, TAS2R12P, CRBN, STK24P1, COX4I1P2, KLF9, APCDD1L, HNRNPA1P39, RPL23P4, PPM1M, PRDX2P4, CCDC112, CNRIP1, ZBTB26, SETP4, AC127070.1, SLC2A10, GNRHR2P1, XXBAC-BPG32J3.22,
SARS2, RP11-582E3.4, IPO8P1, RP11-165N19.2, CD46P1, ENPP7P4, SLC9A5, AC009245.3, RP11-349N19.2, HSD17B14, RP11-405A12.1, IDNK, GPX1P2, RPL17P26, MPP1, RP11-747H12.5, LIPE, RP1-228H13.1, GAPDHP41, PROX1, KRTAP5-4, RP11-603J24.7, HMGB1P9, CRIPAK, NBPF17P,
RPL27AP8, DYRK3, SPATA3, AC090602.2, GMIP, BOLA2P1, ATP5MC2P3, RAMP1, C2orf42, MED4, IQSEC2, RP1-182O16.1, GEMIN8, HMGN2P31, ZDHHC13, AGA, CHM, IQCE, RPL15P3, RP11-153M7.1, RPS26P54, ZNF16, SLC26A6, NACAP7, PIAS4

Transcription factor: PITX3 (paired like homeodomain 3)
